male breast cancer
Xenopus tropicalis, Alliance of Genome Resources disease annotations

A breast cancer that occurs in males.

Identifier: DOID:1614
Synonyms: malignant neoplasm of male breast
Parent terms: is a breast cancer; is a Male Breast Neoplasms
Evidence codes: IEA electronic annotation

Associated genes (2):
- vdr (vitamin D receptor): implicated via orthology, IEA based on VDR (Hsa)
- chek2 (checkpoint kinase 2): implicated via orthology, IEA based on CHEK2 (Hsa)
